Organism: Homo sapiens
Source: Probes & Drugs

Targets (17):
- GABRG1 (gamma-aminobutyric acid type A receptor subunit gamma1): positive allosteric modulator
- GABRG2 (gamma-aminobutyric acid type A receptor subunit gamma2): positive allosteric modulator
- GABRA4 (gamma-aminobutyric acid type A receptor subunit alpha4): positive allosteric modulator
- GABRB3 (gamma-aminobutyric acid type A receptor subunit beta3): positive allosteric modulator
- ADRA1A (adrenoceptor alpha 1A): cellular pActivity 4.96
- GABRG3 (gamma-aminobutyric acid type A receptor subunit gamma3): positive allosteric modulator
- GABRA6 (gamma-aminobutyric acid type A receptor subunit alpha6): positive allosteric modulator
- GABRA2 (gamma-aminobutyric acid type A receptor subunit alpha2): positive allosteric modulator; drug target
- GABRQ (gamma-aminobutyric acid type A receptor subunit theta): positive allosteric modulator
- GABRP (gamma-aminobutyric acid type A receptor subunit pi): positive allosteric modulator
- GABRA3 (gamma-aminobutyric acid type A receptor subunit alpha3): positive allosteric modulator
- GABRA5 (gamma-aminobutyric acid type A receptor subunit alpha5): positive allosteric modulator
- GABRA1 (gamma-aminobutyric acid type A receptor subunit alpha1): biochemical pActivity 6.96
- GABRE (gamma-aminobutyric acid type A receptor subunit epsilon): positive allosteric modulator
- GABRB2 (gamma-aminobutyric acid type A receptor subunit beta2): positive allosteric modulator
- GABRB1 (gamma-aminobutyric acid type A receptor subunit beta1): positive allosteric modulator
- GABRD (gamma-aminobutyric acid type A receptor subunit delta): positive allosteric modulator

Compound: BROMAZEPAM
